# TTL

Organism: Homo sapiens
Source: miEAA, miRTarBase mature

microRNAs (65):
- hsa-miR-106b-3p
- hsa-miR-10a-3p
- hsa-miR-1252-5p
- hsa-miR-1253
- hsa-miR-1273h-5p
- hsa-miR-1288-3p
- hsa-miR-129-5p
- hsa-miR-149-3p
- hsa-miR-149-5p
- hsa-miR-1827
- hsa-miR-2052
- hsa-miR-296-3p
- hsa-miR-302a-5p
- hsa-miR-30b-3p
- hsa-miR-30c-1-3p
- hsa-miR-30c-2-3p
- hsa-miR-3169
- hsa-miR-320c
- hsa-miR-3672
- hsa-miR-3689a-3p
- hsa-miR-3689b-3p
- hsa-miR-3689c
- hsa-miR-3928-5p
- hsa-miR-3929
- hsa-miR-4251
- hsa-miR-4328
- hsa-miR-4478
- hsa-miR-4524a-3p
- hsa-miR-4649-3p
- hsa-miR-4722-5p
- hsa-miR-4728-5p
- hsa-miR-4768-3p
- hsa-miR-4797-5p
- hsa-miR-485-5p
- hsa-miR-5007-5p
- hsa-miR-6126
- hsa-miR-642b-5p
- hsa-miR-665
- hsa-miR-6760-3p
- hsa-miR-6770-5p
- hsa-miR-6771-3p
- hsa-miR-6779-5p
- hsa-miR-6780a-5p
- hsa-miR-6785-5p
- hsa-miR-6788-5p
- hsa-miR-6799-5p
- hsa-miR-6806-3p
- hsa-miR-6808-5p
- hsa-miR-6814-3p
- hsa-miR-6864-3p
- hsa-miR-6864-5p
- hsa-miR-6872-5p
- hsa-miR-6883-5p
- hsa-miR-6884-5p
- hsa-miR-6893-5p
- hsa-miR-7106-5p
- hsa-miR-7158-5p
- hsa-miR-7160-5p
- hsa-miR-767-3p
- hsa-miR-8055
- hsa-miR-8080
- hsa-miR-877-3p
- hsa-miR-887-5p
- hsa-miR-92a-3p
- hsa-miR-940
